# celiac disease

Organism: Rattus norvegicus
Source: Alliance of Genome Resources disease annotations
Evidence codes: IEA electronic annotation

An autoimmune disease of gastrointestinal tract that is caused by a reaction located in small intestine to gliadin, a prolamin (gluten protein) found in wheat, and similar proteins found in the crops of the tribe Triticeae. The disease is associated with HLA-DQ gene. It has symptom abdominal pain, has symptom constipation, has symptom diarrhea, has symptom nausea and vomiting, and has symptom loss of appetite.

Associated genes (16):
- Cd14 (CD14 molecule): implicated via orthology, IEA based on CD14 (Hsa)
- Ctla4 (cytotoxic T-lymphocyte-associated protein 4): implicated via orthology, IEA based on CTLA4 (Hsa)
- F2 (coagulation factor II, thrombin): implicated via orthology, IEA based on F2 (Hsa)
- Icos (inducible T-cell co-stimulator): implicated via orthology, IEA based on ICOS (Hsa)
- Ifng (interferon gamma): marker via orthology, IEA based on IFNG (Hsa)
- Il10 (interleukin 10): marker via orthology, IEA based on IL10 (Hsa)
- Il21 (interleukin 21): marker via orthology, IEA based on IL21 (Hsa)
- Il23r (interleukin 23 receptor): implicated via orthology, IEA based on IL23R (Hsa)
- Il6 (interleukin 6): implicated via orthology, IEA based on IL6 (Hsa)
- Pon1 (paraoxonase 1): marker via orthology, IEA based on PON1 (Hsa)
- Pon3 (paraoxonase 3): marker via orthology, IEA based on PON3 (Hsa)
- RT1-B (RT1 class II, locus B): implicated via orthology, IEA based on HLA-DQB1 (Hsa)
- RT1-Ba (RT1 class II, locus Ba): implicated via orthology, IEA based on HLA-DQA1 (Hsa)
- RT1-Bb (RT1 class II, locus Bb): implicated via orthology, IEA based on HLA-DQB1 (Hsa)
- RT1-Db1 (RT1 class II, locus Db1): implicated via orthology, IEA based on HLA-DRB1 (Hsa)
- RT1-Db2 (RT1 class II, locus Db2): implicated via orthology, IEA based on HLA-DRB1 (Hsa)

Identifier: DOID:10608
Synonyms: celiac sprue; coeliac disease; Gluten Enteropathies; Gluten Enteropathy; Gluten-Sensitive Enteropathies; gluten-sensitive enteropathy
Parent terms: is a autoimmune disease of gastrointestinal tract; is a Malabsorption Syndromes
